Gene set: PMC5189935-pmed.1002201.s013.xlsx-HR HER2- Deletion-17Q21 31 ERBB2
Species: Homo sapiens
Database: Enrichr library Rummagene kinases
Study: PMC5189935
Set type: gene sets mined from supplementary tables of open-access papers
Resource: https://rummagene.com/

Genes (358):
PSMC5, KCNH4, DYNLL2, BECN1, KRT25, CSH2, PTRH2, PDK2, KRTAP2-1, EPX, HOXB13, CA10, CRHR1, NGFR, TMEM101, MPO, MKS1, NME1, KRTAP4-12, KAT7, AKAP1, ADAM11, GOSR2, KRTAP9-8, FZD2,
CSH1, SMURF2, DDX42, RPS6KB1, TACO1, MAPT, KRTAP9-3, RNF43, RUNDC3A, NAGS, RNFT1, SCN4A, SP2, MYCBPAP, KRT39, MRC2, MAP3K3, KRT17, KRT27, KRT28, TBX2, GDPD1, WFIKKN2, COIL, SLC35B1,
KRTAP4-11, SPATA32, NKIRAS2, MEIOC, SNF8, STXBP4, KRT14, STAT3, CYB561, CNTD1, KIF18B, KRT222, TRIM25, KRTAP1-3, LRRC46, GPATCH8, IFI35, LRRC37A2, LINC02210-CRHR1, ODAD4, SAMD14, AOC2, OR4D2, PYY3, HCRT,
C1QL1, EZH1, GFAP, SKA2, GIP, ITGA3, TSPOAP1, HOXB9, SCRN2, MLX, SGCA, GHDC, TUBG2, CALCOCO2, DNAJC7, PRR11, STRADA, PYY, JUP, HEXIM2, TBKBP1, LIMD2, PSME3, ANKRD40CL, RPRML,
DDX5, VMP1, HOXB6, KRT9, CHCT1, MRPS23, FTSJ3, MRPL10, VPS25, SLC4A1, KRT35, MPP2, SPATA20, PSMC3IP, ZNF385C, VEZF1, COL1A1, VAT1, KRTAP17-1, CD300LG, HIGD1B, HOXB5, PTGES3L-AARSD1, TUBD1, TBX4,
LRRC37B, TAC4, TBX21, TRIM37, KRTAP4-6, DCAF7, MILR1, RND2, ERN1, TEX14, NMT1, LSM12, CNTNAP1, TTLL6, WNT3, CA4, MBTD1, MARCHF10, B4GALNT2, ABCC3, COASY, KRTAP2-2, SUPT4H1, BRIP1, COPZ2,
USP32, PRR29, SKAP1, SMG8, STAT5A, PPM1E, METTL2A, KRTAP1-4, KRT12, PPY, TEX2, CHAD, LRRC59, ACSF2, PNPO, KRTAP2-4, LPO, POLG2, CDC27, USP6, PPM1D, RAB5C, MMD, KRT23, MTMR4,
PLEKHM1, HEXIM1, CD79B, CEP95, ACE, ATP6V0A1, SEPTIN4, XYLT2, KRT15, STAT5B, KRTAP9-2, KLHL11, KRTAP16-1, ATP5MC1, KRT32, KRTAP4-7, KRTAP3-1, COA3, SRSF1, METTL2B, AARSD1, DHX40, ICAM2, UBE2Z, RUNDC1,
EIF1, RAD51C, PHOSPHO1, KRT10, G6PC3, FAM171A2, BRCA1, GJC1, KRTAP1-1, PPP1R9B, KRT36, ACLY, TANC2, HSPB9, UTP18, ITGB3, NBR1, DCAKD, IGF2BP1, DGKE, SMARCD2, KRTAP9-4, MSI2, AOC3, PHB1,
HLF, SLC25A39, PECAM1, CLTC, CUEDC1, LUC7L3, KRTAP4-1, KRT16, ARHGAP27, FKBP10, WNT9B, P3H4, SPOP, KRTAP4-3, DNAAF19, KRT20, TMUB2, DHX8, DLX3, CDK5RAP3, GH1, KANSL1, MYL4, KIF2B, LRRC37A3,
HEATR6, CCR10, KRT26, CCDC43, EFTUD2, ZNF652, NME1-NME2, EME1, RETREG3, HOXB7, LRRC37A, HROB, HOXB4, PRR15L, ANKFN1, KRT24, ACBD4, KRTAP2-3, KRTAP4-5, KRTAP9-6, SCPEP1, GRN, NME2, KRTAP9-9, HSF5,
NPEPPS, KRT19, PLEKHH3, FMNL1, CFAP97D1, EFCAB3, HOXB8, KRTAP1-5, OR4D1, HOXB2, CBX1, ABI3, NXPH3, KPNB1, RSAD1, TOM1L1, KLHL10, KRT33A, INTS2, CSHL1, CCDC47, KCNH6, EPN3, RAMP2, HOXB1,
GAST, SOST, SPAG9, HSD17B1, DUSP3, MAP3K14, OSBPL7, TMEM92, DLX4, NFE2L1, KAT2A, GH2, DHX58, ATXN7L3, PCTP, MRPL27, ASB16, TLK2, FAM117A, ARL4D, TUBG1, HDAC5, HOXB3, COX11, TOB1,
GNGT2, WNK4, HAP1, ANKRD40, SP6, CNP, CAVIN1, G6PC1, NT5C3B, KRTAP9-7, KRT13, NOG, YPEL2, TMEM106A, SNX11, NME2P1, MEOX1, RPL27, CACNA1G, KRT40, BCAS3, ITGA2B, NSF, APPBP2, MED13,
UBTF, ETV4, PLCD3, SPPL2C, NAGLU, MPP3, TMEM100, KRTAP3-3
